Organism: Mus musculus
Source: Enrichr library MGI Mammalian Phenotype Level 4 2024
Set type: genes associated with a phenotype
Resource: http://www.informatics.jax.org/

Genes (50):
- Adgrv1 (adhesion G protein-coupled receptor V1)
- Atp2b2 (ATPase, Ca++ transporting, plasma membrane 2)
- Cacna1d (calcium channel, voltage-dependent, L type, alpha 1D subunit)
- Casp3 (caspase 3)
- Cdc14a (CDC14 cell division cycle 14A)
- Cdh23 (cadherin related 23 (otocadherin))
- Cdkn2d (cyclin dependent kinase inhibitor 2D)
- Cib2 (calcium and integrin binding family member 2)
- Cldn14 (claudin 14)
- Ednrb (endothelin receptor type B)
- Ercc1 (excision repair cross-complementing rodent repair deficiency, complementation group 1)
- Espn (espin)
- Fbxo2 (F-box protein 2)
- Fzd4 (frizzled class receptor 4)
- Gata3 (GATA binding protein 3)
- Gfi1 (growth factor independent 1 transcription repressor)
- Gjb6 (gap junction protein, beta 6)
- Grxcr1 (glutaredoxin, cysteine rich 1)
- Idua (iduronidase, alpha-L)
- Kcne1 (potassium voltage-gated channel, Isk-related subfamily, member 1)
- Kit (Kit proto-oncogene receptor tyrosine kinase)
- Lhfpl5 (lipoma HMGIC fusion partner-like 5)
- Marveld2 (MARVEL (membrane-associating) domain containing 2)
- Mcoln3 (mucolipin 3)
- Mir96 (microRNA 96)
- Myo15a (myosin XVA)
- Myo6 (myosin VI)
- Myo7a (myosin VIIA)
- Ngfr (nerve growth factor receptor (TNFR superfamily, member 16))
- Pcdh15 (protocadherin 15)
- Polg (polymerase (DNA directed), gamma)
- Pou4f3 (POU domain, class 4, transcription factor 3)
- Ptprq (protein tyrosine phosphatase receptor type Q)
- Rdx (radixin)
- Rest (RE1-silencing transcription factor)
- S1pr2 (sphingosine-1-phosphate receptor 2)
- Slc12a6 (solute carrier family 12, member 6)
- Slc26a4 (solute carrier family 26, member 4)
- Slc26a5 (solute carrier family 26, member 5)
- Slc4a7 (solute carrier family 4, sodium bicarbonate cotransporter, member 7)
- Slc7a8 (solute carrier family 7 (cationic amino acid transporter, y+ system), member 8)
- Sod1 (superoxide dismutase 1, soluble)
- Synj2 (synaptojanin 2)
- Thrb (thyroid hormone receptor beta)
- Tmc1 (transmembrane channel-like gene family 1)
- Tmprss3 (transmembrane protease, serine 3)
- Tmtc4 (transmembrane and tetratricopeptide repeat containing 4)
- Tub (TUB bipartite transcription factor)
- Usp53 (ubiquitin specific peptidase 53)
- Whrn (whirlin)

Gene set: Cochlear Hair Cell Degeneration MP:0004362
